GO term: peptidyl-lysine N6-acetylation
Species: Mus musculus
Database: Gene Ontology annotations
Description: The acetylation of the peptidyl-lysine of proteins to form the derivative peptidyl-N6-acetyl-L-lysine.
Identifier: GO:0018003
Parent terms: is a internal peptidyl-lysine acetylation
Aspect: biological process
Evidence codes: ISO sequence orthology; ISS sequence or structural similarity

Genes annotated directly (1):
- Nat8 (N-acetyltransferase 8 (GCN5-related)): involved in, ISS

Genes annotated directly: involved in, ISO (4):
Nat8f1 Nat8f2 Nat8f4 Nat8f5
